Phenotype: organism desiccation response variant
Species: Caenorhabditis elegans
Database: WormBase phenotype annotations
Description: Any variation in the state or activity of an organism in response to extreme dryness or drought-like conditions, compared to control .
Identifier: WBPhenotype:0001417
Parent terms: is a organism stress response variant; is a chemical response variant
Child terms with annotated genes: organism hypersensitive desiccation (44)

Genes whose perturbation gives this phenotype (1):
- daf-2 (Insulin-like receptor subunit beta;Protein kinase domain-containing protein;receptor protein-tyrosine kinase): (allele) WBPaper00039951

Further genes annotated to more specific terms (43):
fat-6, lea-1, hsp-70, cyp-33C9, fat-3, srf-3, sod-1, bus-16, ctl-1, K08H10.17, W06D12.8, cdr-2, bus-18, uggt-2, C15F1.13, bus-4, daf-6, B0212.t1, bus-5, 21ur-15611, gpx-2, ttbk-5, fat-5, osm-9, B0212.7,
try-5, bus-17, osm-11, cex-1, 21ur-8828, srf-10, icl-1, hsp-16.20, F56D1.13, fat-7, ugt-1, cex-2, glf-1, fat-4, cdr-3, gpx-6, dur-1, spds-1
